Organism: Homo sapiens
Source: PanglaoDB
Organ: Kidney
Germ layer: Mesoderm

Canonical markers (19):
- SCNN1B (sodium channel epithelial 1 subunit beta)
- TSPAN1 (tetraspanin 1)
- NR3C2 (nuclear receptor subfamily 3 group C member 2)
- SCNN1G (sodium channel epithelial 1 subunit gamma)
- AQP4 (aquaporin 4)
- FXYD4 (FXYD domain containing ion transport regulator 4)
- AQP2 (aquaporin 2)
- HES1 (hes family bHLH transcription factor 1)
- HSD11B2 (hydroxysteroid 11-beta dehydrogenase 2)
- AVPR2 (arginine vasopressin receptor 2)
- KLK1 (kallikrein 1)
- ACER2 (alkaline ceramidase 2)
- TMEM45B (transmembrane protein 45B)
- FZD1 (frizzled class receptor 1)
- AQP3 (aquaporin 3 (Gill blood group))
- LGALS3 (galectin 3)
- GATA3 (GATA binding protein 3)
- STC1 (stanniocalcin 1)
- PTGES (prostaglandin E synthase)

Other markers (23):
ADGRG1, APELA, CDH16, CDO1, CELSR2, CLDN4, FZD7, GPRC5B, KCNE1, KCNJ1, L1CAM, NPNT, PDZK1IP1, PELI2, PHACTR1, RNF186, SCNN1A, SLC2A9, TACSTD2, TBCK, TMEM229A, TRPV5, TSPAN8

Cell type: Principal cells
